# symmetrical

Organism: Homo sapiens
Source: Harmonizome dataset GeneRIF Biological Term Annotations
Set type: biological term
Association: gene-biological term associations from literature-supported statements describing functions of genes
Measurement: association by literature curation

Genes (23):
- ADAR (adenosine deaminase RNA specific)
- DRD2 (dopamine receptor D2)
- FGF2 (fibroblast growth factor 2)
- FMR1 (fragile X messenger ribonucleoprotein 1)
- GJB2 (gap junction protein beta 2)
- GJB3 (gap junction protein beta 3)
- GJB4 (gap junction protein beta 4)
- HSBP1 (heat shock factor binding protein 1)
- HSPB2 (heat shock protein family B (small) member 2)
- IL6 (interleukin 6)
- LORICRIN (loricrin cornified envelope precursor protein)
- MDM2 (MDM2 proto-oncogene)
- MMP3 (matrix metallopeptidase 3)
- MYOT (myotilin)
- NXF1 (nuclear RNA export factor 1)
- ORM1 (orosomucoid 1)
- ORM2 (orosomucoid 2)
- S100A6 (S100 calcium binding protein A6)
- SLC4A1 (solute carrier family 4 member 1 (Diego blood group))
- TEAD1 (TEA domain transcription factor 1)
- TNF (tumor necrosis factor)
- TUBB2B (tubulin beta 2B class IIb)
- VDR (vitamin D receptor)
